regulation of cohesin loading (GO:0071922)
Homo sapiens, miEAA, GO Annotations indirect mature

microRNAs (16):
- hsa-miR-193b-3p
- hsa-miR-603
- hsa-miR-8063
- hsa-miR-362-3p
- hsa-miR-8485
- hsa-miR-1306-5p
- hsa-miR-2355-5p
- hsa-miR-3675-3p
- hsa-miR-323b-3p
- hsa-miR-148a-3p
- hsa-miR-6793-3p
- hsa-miR-329-3p
- hsa-miR-3679-3p
- hsa-miR-20a-3p
- hsa-miR-3941
- hsa-miR-4446-5p
